Organism: Homo sapiens
Source: MSigDB 2026.2.Hs, GO biological process

Members (36):
NFKBIZ IL18R1 PSMA7 PSMA5 HMGB1 IL18 PSMA3 CD80 ANXA1 TBX21 PSMA2 IL18RAP SPN TMEM98 PSMB1 PSMB9 PSMA1 MTOR STAT4 TNFSF4 JAK3 PSMA4 CCL19 SOCS5 PSMB3
PSMB4 PSMB10 IL27 PSMB2 LEF1 ASCL2 PSMA6 PSMB8 CRACR2A SEMA4A IL10

Set: GOBP_T_HELPER_1_CELL_DIFFERENTIATION
T-helper 1 cell differentiation
Exact source: GO:0045063
